Organism: Homo sapiens
Source: DoRothEA, low-confidence levels D and E
Confidence scale: A (highest, curated) to E (lowest, predicted from motifs or co-expression)

Confidence E, negative mode of regulation (1):
- RBP3 (retinol binding protein 3)

Confidence E, positive mode of regulation (633):
AAGAB, AARS1, ABCB8, ABCF2, ACAD9, ACLY, ACTL6A, ACY1, ADO, ADPRS, ADSL, AGPAT1, AHSA1, AIFM2, AIRIM, AK6, ALDH18A1, ALG1, ALG3, ALG8, ALKBH2, ANAPC7, ANKS6, AP3M1, AP4S1,
APEH, APTX, ARIH2, ARL14EP, ARMC6, ARMC9, ATAD3A, ATIC, ATP5MC1, ATXN10, B3GALT6, BANF1, BCCIP, BCS1L, BEND3, BMS1, BNIP1, BOLA3, BOP1, BRD3OS, BRIX1, BTF3L4, BYSL, C12orf43, C14orf119,
C16orf46, C1GALT1C1, C1QBP, C2orf42, C8orf33, CAD, CAMK1, CCDC137, CCDC142, CCDC86, CCT2, CCT3, CCT4, CCT5, CCT6A, CCT7, CDC123, CDK20, CDK4, CEP15, CEP19, CEP41, CEP89, CERK, CGREF1,
CHAC2, CHCHD4, CHMP7, CHST10, CIAPIN1, CISD1, CLBA1, CLPTM1L, CMSS1, CNDP2, CNIH4, CNOT10, COA4, COA6, COA7, COPB2, COPG1, COPS3, COPS7A, COPZ1, CPSF3, CSKMT, CSTF2, CTPS1, DAP3,
DARS2, DCAF13, DCAF4, DCLRE1A, DCPS, DCTD, DCUN1D5, DDX10, DDX19A, DDX31, DDX49, DERL2, DESI1, DFFA, DHODH, DHX30, DHX37, DHX9, DIMT1, DKC1, DLAT, DMAC1, DNAJA3, DNAJC10, DOLK,
DOLPP1, DPAGT1, DPH2, DPH3, DPH5, DPM2, DPP3, DUS2, DYRK4, EARS2, EBNA1BP2, ECE2, EDC3, EEF1AKMT1, EEF1E1, EEF2KMT, EEFSEC, EI24, EIF2B1, EIF2B3, EIF2S1, EIF3I, EIF4E2, EIPR1, ELAVL1,
ELP3, EMC1, EMG1, ENOPH1, ENTR1, EPRS1, ERAL1, ERGIC2, ERGIC3, ERH, ERI1, ERI3, EXO5, EXOSC1, EXOSC2, EXOSC3, EXOSC4, EXOSC5, EXTL2, FAHD1, FAM114A2, FAM120A, FAM216A, FAM241B, FAM86C1P,
FARSA, FARSB, FASTKD4, FBXO16, FBXW9, FCF1, FCGR1BP, FDXACB1, FERRY3, FICD, FKBP14, FTSJ1, FXN, G6PC3, GAR1, GART, GCSH, GEMIN5, GEMIN6, GFM1, GFM2, GLRX3, GLYR1, GMPPB, GNPDA1,
GNPNAT1, GOSR2, GPATCH4, GRWD1, GSPT2, GTF2H3, GTF3C6, GTPBP4, HAX1, HDAC2, HEATR1, HGH1, HM13, HMBS, HPF1, HSBP1, HSP90AA1, HSP90B1, HSPA9, HYOU1, IARS1, IFT56, IMP4, IMPDH2, INTS5,
INTS7, IPO13, IPO4, IPO9, ITPA, JMJD4, KBTBD6, KDELR2, KIF9, KLHL42, L3MBTL2, LARS1, LARS2, LCMT2, LEO1, LIG3, LMNB2, LPCAT1, LSM12, LSM5, LTV1, LYAR, LYRM2, LYSET, LZTR1,
MAGOHB, MAK16, MANEAL, MARS1, MCAT, MCTS1, MDH1, MECR, MED20, MED31, MED8, MESD, METTL1, METTL13, METTL2A, METTL2B, METTL6, MLEC, MLH1, MMAA, MMACHC, MON1A, MORC2, MPI, MRM1,
MRM2, MRPL1, MRPL13, MRPL15, MRPL17, MRPL19, MRPL20, MRPL24, MRPL27, MRPL3, MRPL35, MRPL36, MRPL4, MRPL40, MRPL52, MRPL57, MRPL58, MRPL9, MRPS10, MRPS11, MRPS14, MRPS17, MRPS23, MRPS26, MRPS35,
MRPS7, MRTO4, MSANTD4, MTCH2, MTERF3, MTG2, MTNAP1, MYBBP1A, MYCBP, NABP2, NACC1, NARS1, NAT10, NAT9, NCBP1, NCBP2, NCDN, NDC1, NDUFA9, NDUFAB1, NDUFAF1, NDUFAF2, NDUFAF4, NDUFV3, NEIL2,
NEK6, NHP2, NIFK, NIP7, NLE1, NLN, NME1, NME6, NME7, NOC2L, NOC3L, NOL11, NOL6, NOL7, NOLC1, NOM1, NOMO1, NOP14, NOP16, NOP2, NOP56, NR2C2AP, NSUN5, NUBP1, NUFIP1,
NUP35, NUP62, NUP88, NUTF2, ODC1, OGFOD1, ORC5, OSTC, P3H4, PAICS, PAK1IP1, PARP1, PARS2, PBDC1, PCNX4, PDCD11, PDCD2, PDCD2L, PDCL3, PDIA4, PDSS1, PFAS, PFDN6, PGAM5, PGBD4,
PHB1, PIGW, PIGX, PKNOX1, PLOD3, PNO1, PNPO, PNPT1, POLD2, POLDIP2, POLE3, POLR1A, POLR1B, POLR1C, POLR1G, POLR2D, POLR3B, POLR3K, POMGNT1, POMT2, POP1, POP4, POP7, PPAT, PPIL1,
PPP1R8, PPP2R3C, PREB, PREP, PRKAG1, PRMT3, PRMT5, PRMT6, PRPF19, PSMA3, PSMA4, PSMA5, PSMB7, PSMD1, PSMD14, PSME3, PTRH2, PUF60, PUM3, PUS1, PWP1, PYCR1, PYCR2, PYCR3, QSOX2,
QTRT2, RAB10, RABEPK, RAD51D, RAE1, RAMAC, RAN, RARS1, RBFA, RFESD, RFT1, RHBDD1, RIC8A, RIOK1, RIOK2, RIOX1, RIOX2, RPAP3, RPF2, RPGRIP1L, RPL26L1, RPL7L1, RPP40, RRP12, RRP15,
RRP1B, RRP36, RRP9, RRS1, RTL6, RUVBL1, RUVBL2, RWDD2B, RXYLT1, SAAL1, SAE1, SCAMP3, SCFD2, SCO1, SDAD1, SDSL, SEC11C, SEC23B, SEC61A1, SELENOS, SF3A3, SF3B3, SFXN4, SHQ1, SIGMAR1,
SIRAL1, SLC25A15, SLC27A4, SLC35B1, SLC35B4, SLC35F6, SLC3A2, SLC46A1, SLC5A6, SLC66A1, SLX9, SMARCA4, SMG9, SMIM15, SMUG1, SMYD5, SNAPC5, SNRNP40, SNRPB2, SNRPC, SNRPD1, SNRPD3, SNRPE, SNRPF, SPATA31H1,
SPCS2, SPRYD4, SRM, SRP54, SRPRB, SRRD, SSB, SSBP1, SSR3, SSRP1, STARD3NL, STIP1, STOML1, STT3A, SURF4, SURF6, SUV39H2, SYPL2, TACO1, TANGO6, TARBP2, TCOF1, TCTN3, TEX261, TFB2M,
TFCP2, THNSL1, THOP1, THTPA, THUMPD3, TIMCC, TIMM10B, TIMM17A, TIMM21, TIMM22, TIMM23, TIMM50, TIMM8A, TIMM8B, TIPRL, TMA16, TMCO1, TMEM126A, TMEM147, TMEM177, TMEM185B, TMEM186, TMEM201, TMEM216, TMEM223,
TMEM230, TMEM250, TMEM267, TMX2, TOMM22, TOP3A, TP53, TRIAP1, TRIM27, TRMT1, TRMT10C, TRMT5, TRMT61A, TRNT1, TRUB2, TSEN15, TSEN2, TSFM, TSLIG3A, TSN, TSPYL5, TSR1, TTC27, TTC4, TTI1,
TTI2, TWNK, TXNDC15, TXNL1, UBE2G2, UBE2N, UBE2O, UBFD1, UBIAD1, UBLCP1, UBXN8, UFSP1, UGGT1, UMPS, UQCC2, UQCC4, URB1, URB2, UTP14A, UTP14C, UTP20, UTP23, UTP25, UTP6, VARS1,
VDAC1, VMA12, VTA1, WDR12, WDR25, WDR3, WDR35, WDR4, WDR46, WDR5, WDR77, WDR89, WRAP53, XPO5, XRCC5, YARS1, YIF1A, YIPF1, ZC3HC1, ZDHHC16, ZFP69B, ZFP82, ZKSCAN7, ZNF195, ZNF202,
ZNF485, ZNF576, ZNF583, ZNF593, ZNF786, ZNHIT6, ZPR1, ZSWIM7

Transcription factor: ZNF239 (zinc finger protein 239)
